Organism: Homo sapiens
Source: miEAA, NPInter mature

microRNAs (8):
- hsa-miR-126-3p
- hsa-miR-129-1-3p
- hsa-miR-129-2-3p
- hsa-miR-3161
- hsa-miR-455-3p
- hsa-miR-641
- hsa-miR-651-5p
- hsa-miR-656-3p

microRNA set: PLCXD3
